# Decreased Susceptibility To Weight Gain MP:0010182

Organism: Mus musculus
Source: Enrichr library MGI Mammalian Phenotype Level 4 2024
Set type: genes associated with a phenotype
Resource: http://www.informatics.jax.org/

Genes (26):
- Selenon (selenoprotein N)
- Cyth3 (cytohesin 3)
- Hsd11b1 (hydroxysteroid 11-beta dehydrogenase 1)
- Ahsg (alpha-2-HS-glycoprotein)
- Ldlr (low density lipoprotein receptor)
- Agtr2 (angiotensin II receptor, type 2)
- Mark2 (MAP/microtubule affinity regulating kinase 2)
- Foxo6 (forkhead box O6)
- Hif1an (hypoxia-inducible factor 1, alpha subunit inhibitor)
- Pcna (proliferating cell nuclear antigen)
- Foxa3 (forkhead box A3)
- Gcgr (glucagon receptor)
- Gpr82 (G protein-coupled receptor 82)
- Dok1 (docking protein 1)
- Plppr5 (phospholipid phosphatase related 5)
- Gpd2 (glycerol phosphate dehydrogenase 2, mitochondrial)
- Cmklr2 (chemerin chemokine-like receptor 2)
- Ikbke (inhibitor of kappaB kinase epsilon)
- Pgf (placental growth factor)
- Hspa12a (heat shock protein family A (Hsp70) member 12A)
- Paqr9 (progestin and adipoQ receptor family member IX)
- Clpp (caseinolytic mitochondrial matrix peptidase proteolytic subunit)
- SI
- Nr1h4 (nuclear receptor subfamily 1, group H, member 4)
- Slc25a25 (solute carrier family 25 (mitochondrial carrier, phosphate carrier), member 25)
- Hdac4 (histone deacetylase 4)
